GENETIC DEVELOPMENTAL AND EPILEPTIC ENCEPHALOPATHY
Homo sapiens, Enrichr library ClinVar 2025

Set type: genes associated with a disease
Resource: https://www.ncbi.nlm.nih.gov/clinvar/

Genes (16):
ARHGEF6, CACNA1E, CEP290, COL5A2, GABRG2, GNAO1, HCFC1, MAGEL2, MED13L, OPHN1, PHKA2, PPP2R5D, SCN2A, SETD2, TAF1, ZC4H2
